Organism: Homo sapiens
Source: Gene Ontology annotations
Aspect: biological process
Evidence codes: IEA electronic annotation; ISS sequence or structural similarity

Genes annotated directly (2):
- EMILIN1 (elastin microfibril interfacer 1): involved in, ISS (occurs in aortic valve; part of aortic valve morphogenesis; occurs in myofibroblast cell); ISS (occurs in aortic valve cusp; part of aortic valve morphogenesis; occurs in fibroblast of cardiac tissue); IEA
- TREM2 (triggering receptor expressed on myeloid cells 2): involved in, ISS (occurs in microglial cell; occurs in striatum; occurs in striatum); IEA

Further genes annotated to more specific terms (192):
HFE, PSMA1, BTN2A2, CNR2, F2, ANXA1, IL31RA, LGALS3, LILRB2, FYN, CD300LF, CEBPB, MIR21, TNFSF4, FN1, MIR185, CBLB, MIR125A, TNFRSF13B, C1QTNF1, TBX21, MNDA, FOXP3, MIR27A, TIPE2,
PDGFRA, IFNA2, JAK3, CX3CL1, PSMA7, INHA, PSMB2, CD200, TWSG1, LAG3, GCLC, XCL1, PLA2G2A, ZC3H8, MIR30B, LGALS9C, HAVCR2, PSMB9, SDC4, CTLA4, IHH, LGALS9, PSMB1, GPER1, CYGB,
ARG2, RC3H2, MILR1, GAL, TYROBP, SH2B3, CBFB, CD33, CSK, FAM76B, IL10, SOCS1, SMAD7, RUNX1, LRFN5, PRKG1, FOXJ1, PSMB3, PAG1, PTPN22, HMGB1, PDGFB, NR1H3, ASCL2, ALOX12,
ZC3H12A, THBD, PSMB8, TAFA3, CD9, FGR, SYT11, LILRB4, PTPN6, INHBA, DAPL1, GPNMB, DUSP3, CLNK, FGL1, PSMB4, APOE, TNFSF18, ARG1, ID2, LST1, IRF1, SFRP1, ZBTB7B, IFNB1,
MIR181B1, ATM, IFNL1, UFL1, BTLA, TMX1, PSMA5, BMP4, PTPN11, CDKN2A, SPN, BTK, HLA-G, CD69, CEACAM1, LAPTM5, FER, SAMSN1, CBL, MICA, SRC, RAG2, LGALS1, VSIR, GNRH1,
MIR130A, NOS3, CLEC12A, TNFRSF14, RC3H1, SCRIB, PSMA4, PRKCD, ADAMTS18, PARP3, MDK, DLG5, HLA-DRB1, PTPRC, PLA2G2F, PSMA6, GRN, NR1D1, LILRB1, ENPP3, GLMN, CTSG, IL4I1, RIPOR2, LGALS9B,
SERPINE2, PRKAR1A, STAT5A, PDCD1LG2, CR1, CD300A, PSMB10, TNFRSF21, HLA-E, PIBF1, IL2, MIR181C, PDGFA, BANK1, ILDR2, RUNX3, PLA2G2D, FCGR2B, SOCS5, GLI3, PSMA3, PDCD1, CST7, TNFAIP3, CD84,
CD274, LDLR, TIGIT, PLA2G5, VTCN1, PSMA2, PRNP, TMEM131L, SOX11, LAX1, PTPN2, LOXL3, CRTAM, SLC4A2, VSIG4, TARM1, BPI

GO term: negative regulation of cell activation
Any process that stops, prevents, or reduces the frequency, rate or extent of cell activation.
Identifier: GO:0050866
Synonyms: down regulation of cell activation; down-regulation of cell activation; downregulation of cell activation
Parent terms: is a negative regulation of cellular process; is a regulation of cell activation; is a negative regulation of multicellular organismal process
Regulates: negatively regulates cell activation
Child terms with annotated genes: negative regulation of leukocyte activation (172); negative regulation of platelet activation (17); negative regulation of astrocyte activation (5); negative regulation of hepatic stellate cell activation (2)
